mitochondrial respiratory chain complex II assembly
Homo sapiens, Gene Ontology annotations

The aggregation, arrangement and bonding together of a set of components to form respiratory chain complex II, in the mitochondrial inner membrane.

Identifier: GO:0034553
Parent terms: is a mitochondrial respiratory chain complex assembly; is a respiratory chain complex II assembly
Aspect: biological process
Evidence codes: IBA biological aspect of ancestor; IDA direct assay; IEA electronic annotation; IGI genetic interaction; IMP mutant phenotype

Genes annotated directly (4):
- SDHAF1 (succinate dehydrogenase complex assembly factor 1): involved in, IMP PMID:19465911; IEA; IBA
- SDHAF2 (succinate dehydrogenase complex assembly factor 2): involved in, IDA PMID:32887801; IBA
- SDHAF3 (succinate dehydrogenase complex assembly factor 3): involved in, IEA; IBA
- SDHAF4 (succinate dehydrogenase complex assembly factor 4): involved in, IGI with UniProtKB:P38345 PMID:24954416; IBA; IEA
